Organism: Homo sapiens
Source: SignatureDB (Staudt laboratory)

Genes (32):
ALOX5, BANK1, BOLA2, CCDC50, CD1D, CD24, CEACAM1, CHL1, EPHB6, SACK1G, FCRL1, FCRL2, GNG11, GPR18, GRAP, IGFBP3, IQSEC1, KLRC4, LY86, LY86-AS1, MARCKS, MFHAS1, MMP11, MS4A1, RNGTT, SP100, SSH2, TGFBR2, TLR10, TTC21A, WNT3, ZMYM2

Gene set: MCL GT SLL DLBCL
